Set: Ear, Patella, Short Stature Syndrome
Species: Homo sapiens
Database: Harmonizome dataset DisGeNET Gene-Disease Associations
Link: https://www.disgenet.org/browser/0/1/0/C1868684
Set type: disease
Association: gene-disease associations curated from genetic association studies
Measurement: genetic association by data aggregation from genome-wide association and other genetic association studies

Genes (78):
ACHE, ACTB, ACTG1, APOE, ASPH, ATXN2, ATXN3, BMP5, BRCA2, BSG, CCN2, CD2, CDC45, CDC6, CDT1, CHEK2, CLEC7A, COL1A1, COMT, CRP, CYP2D6, CYP4F3, DISC1, DRD2, DRD3,
EPHB2, FANCD2, FASN, FOXM1, GMNN, GNAS, GORASP1, GRIK3, HTR2A, IL10, IL6, INSR, ITPR1, LEP, LY6E, LYZ, MAOB, MAPK1, MAPK3, MCM2, MCM5, MTOR, MYH9, NOS2, ORC1,
ORC3, ORC4, ORC6, PAEP, PDPN, PIK3CA, PIK3CG, PLA2G4A, PLCB1, POSTN, PRKACG, PRKCA, PSEN1, PTH, RBP4, RELA, RGS2, SERPINE1, SIRT1, SLC18A2, SLC6A3, SOD1, SYT1, TGFB1, TLR4,
TNF, VEGFA, WNK1
